Organism: Rattus norvegicus
Source: Gene Ontology annotations
Aspect: biological process
Evidence codes: IEA electronic annotation; ISO sequence orthology; ISS sequence or structural similarity

Genes annotated directly (2):
- Lcn2 (lipocalin 2): involved in, ISS; IEA; ISO
- Slc22a17 (solute carrier family 22, member 17): involved in, ISS; ISO

GO term: siderophore transport
The directed movement of siderophores, low molecular weight Fe(III)-chelating substances, into, out of or within a cell, or between cells, by means of some agent such as a transporter or pore.
Identifier: GO:0015891
Synonyms: iron-siderophore transport; siderophore-iron transport
Parent terms: is a iron coordination entity transport
